GO term: regulation of low-density lipoprotein particle receptor catabolic process
Species: Homo sapiens
Database: Gene Ontology annotations
Description: Any process that modulates the frequency, rate or extent of the chemical reactions and pathways resulting in the breakdown of low-density lipoprotein particle receptors.
Identifier: GO:0032803
Synonyms: regulation of LDLr catabolic process; regulation of LDLr catabolism; regulation of low-density lipoprotein receptor breakdown; regulation of low-density lipoprotein receptor catabolic process; regulation of low-density lipoprotein receptor catabolism; regulation of low-density lipoprotein receptor degradation
Parent terms: is a regulation of protein catabolic process; is a regulation of receptor catabolic process
Regulates: regulates low-density lipoprotein particle receptor catabolic process
Child terms with annotated genes: negative regulation of low-density lipoprotein particle receptor catabolic process (3); positive regulation of low-density lipoprotein particle receptor catabolic process (3)
Aspect: biological process
Evidence codes: IEA electronic annotation

Genes annotated directly (1):
- MYLIP (myosin regulatory light chain interacting protein): involved in, IEA

Further genes annotated to more specific terms (6):
- PCSK9 (proprotein convertase subtilisin/kexin type 9)
- ANXA2 (annexin A2)
- APOE (apolipoprotein E)
- ABCA2 (ATP binding cassette subfamily A member 2)
- PCSK5 (proprotein convertase subtilisin/kexin type 5)
- FURIN (furin, paired basic amino acid cleaving enzyme)
